# ATF6 (ATF6-alpha) Activates Chaperone Genes R-HSA-381183

Organism: Homo sapiens
Source: Enrichr library Reactome 2022
Set type: genes taking part in a curated pathway
Resource: https://reactome.org/download-data

Genes (9):
ATF4, ATF6, CALR, DDIT3, HSP90B1, HSPA5, NFYA, NFYB, NFYC
